Organism: Candidozyma auris
Source: Gene Ontology annotations
Aspect: molecular function
Evidence codes: IEA electronic annotation

Genes annotated directly: enables, IEA (30):
CJI97_003721, B9J08_001151, B9J08_001279, CJI97_002791, CJI97_001379, B9J08_004317, CJI97_003276, B9J08_004659, B9J08_003088, B9J08_003646, B9J08_002303, CJI97_004379, CJI97_003161, B9J08_001968, CJI97_003381, CJI97_001846, CJI97_001327, CJI97_003239, B9J08_002737, CJI97_004793, CJI97_001455, B9J08_004764, B9J08_003306, CJI97_002153, CJI97_001776,
B9J08_003167, B9J08_001227, B9J08_001533, B9J08_005580, CJI97_004688

Further genes annotated to more specific terms (1):
CJI97_003346

GO term: oxidoreductase activity, acting on the aldehyde or oxo group of donors, NAD or NADP as acceptor
Catalysis of an oxidation-reduction (redox) reaction in which an aldehyde or ketone (oxo) group acts as a hydrogen or electron donor and reduces NAD or NADP.
Identifier: GO:0016620
Parent terms: is a oxidoreductase activity, acting on the aldehyde or oxo group of donors
Child terms with annotated genes: N-acetyl-gamma-glutamyl-phosphate reductase (NADP+) activity (2); aldehyde dehydrogenase [NAD(P)+] activity (2); aspartate-semialdehyde dehydrogenase (NADP+) activity (1); glutamate-5-semialdehyde dehydrogenase (NADP+) activity (1); methylmalonate-semialdehyde dehydrogenase (acylating, NAD+) activity (2); succinate-semialdehyde dehydrogenase [NAD(P)+] activity (3)
